KLF3 (KLF transcription factor 3)
Homo sapiens, ChEA3 tissue library, lung

Content: genes co-expressed with the factor in samples of this tissue

Co-expressed genes (300):
RNF38, PPTC7, ZHX2, EFCAB14, ELF1, GBP2, CYTH1, KLF11, AFTPH, HECA, NCOA1, ITM2B, SH3GLB1, HBP1, ENPP4, TMEM167B, MSL2, CREBRF, MYLIP, STX11, PNRC1, TXNIP, YPEL2, MAN1A1, IQGAP2,
LMBRD1, DCAF5, VGLL4, HLA-E, UBE2J1, LYN, STK40, SATB1, PLEKHF2, TGFBR3, PIK3R1, MKRN1, LRRFIP1, SIAH2, CTBS, MAP3K8, FLI1, ABLIM1, SLAIN2, IKZF5, FBXL3, PRKCB, HIPK1, RAB8B, USP12,
MAP3K5, PCGF5, DPEP2, EIF4E3, ARHGEF3, ADD3, NFIL3, C1orf21, PNRC2, CMPK1, AGTPBP1, BHLHE40, MFSD6, FOXO1, ITPKB, RAP1A, N4BP2L1, SESN1, TPP1, RPS6KA1, SMARCA2, PLCL2, IRF8, SNRK, RASSF5,
FBXO34, PJA2, PPP2R5A, FCGR3A, TAB2, OSTF1, STAT5A, CRKL, FBXO7, LITAF, EIF4EBP2, RNF13, PELI1, STIM2, YPEL5, KDM7A, CCNG2, LEPR, UBL3, PIM1, OTUD1, DENND1C, MTMR3, ATF2, RIOK3,
THEMIS2, CXCL16, CCDC69, SESTD1, UBE2D3, ITSN2, TNFRSF1B, CTSO, PIK3AP1, PPM1B, MXI1, LYZ, WIPF1, RP11-437B10.1, SOS2, GNA13, PRKCH, BTN3A1, CPEB3, BICRAL, ZCCHC2, MPP7, GALNT3, JUNB, PLEKHO2,
KMT2E, SLC44A2, CYRIA, DAZAP2, SACM1L, ADIPOR1, DRAM2, GALNT12, ERCC5, B3GNT2, PTGER4, MGAT4A, CMTM6, PPM1A, DHRS3, CDC42SE2, B2M, MBP, MARF1, THBD, ORAI1, NFE2L2, SERINC1, KLF2, GLUL,
CSGALNACT2, SH3YL1, CLDN18, KLHL24, TMCC3, PDE4A, IFNGR1, MOB3C, TLE4, PRKCD, SMAP2, TCP11L2, CTSS, DOK2, ABI1, IRF1, RHOA, ZFP36, IFIH1, GPR137B, FOXO3, NUDT4, GTPBP1, ITGAM, NCK2,
FRAT2, FEM1C, ZBTB34, CD300A, UGP2, KLF6, FGR, RAB6A, BRAF, LAPTM5, SUSD6, TMBIM1, ERAP1, PIK3R5, STOM, FCER1G, ZNRF2, MAPRE2, FOXO4, LYSMD3, CORO2A, STAT5B, NFATC2, RCOR3, GRB2,
LCP1, SGMS1, PRDM2, CDKN2D, NR4A2, IQSEC1, RNASET2, TMEM9B, MCL1, TENT2, ASAH1, MAP3K2, NFATC1, RNF144B, WWP1, CLEC2B, DUSP1, EIF1B, TFF1, TASL, MAPK14, UBAP1, TREM1, EFHD2, CELF2,
TLR1, SLAIN1, PTPN12, SYK, ZNF25, RORA, IDS, CNOT8, RAB20, SPOPL, TSC22D3, RMND5A, ST8SIA6, PRKAR1A, N4BP1, BTG2, ZBTB14, GOLGA7, IRF2, TNIK, PLAC8, CCNY, S1PR5, PIK3IP1, RASGRP2,
GPBP1L1, BCL6, SMAD7, ADPRH, TBC1D15, FAM107B, CREM, NFKBIA, SLC2A3, NFKBIZ, JAZF1, PIM3, SYTL3, MORC3, CBX7, FBXO33, ARL6IP5, NME8, VSIR, SLC40A1, MOB1A, PPP6C, FOSL2, PITPNC1, CERT1,
HK2, PHF1, ARRB1, RNF146, EPB41, ARNT, PLEK, AFF1, RBL2, STK24, MECP2, BACH1, ITGB2, GSAP, BCL2L11, ARHGAP25, SPATA13, ARID5A, MANBA, PLCL1, CGGBP1, LY75, ST6GAL1, TESK2, SARAF
